microRNA set: SGTB
Species: Homo sapiens
Database: miEAA, miRTarBase mature

microRNAs (114):
hsa-miR-106a-5p, hsa-miR-378a-5p, hsa-miR-588, hsa-miR-106b-5p, hsa-miR-6780a-5p, hsa-miR-519e-5p, hsa-miR-24-3p, hsa-miR-7157-5p, hsa-miR-302c-3p, hsa-miR-371b-5p, hsa-miR-6883-5p, hsa-miR-6513-5p, hsa-miR-520c-3p, hsa-miR-6801-3p, hsa-miR-520g-3p, hsa-miR-100-5p, hsa-miR-4728-5p, hsa-miR-4433a-3p, hsa-miR-6720-5p, hsa-miR-619-5p, hsa-miR-7106-5p, hsa-miR-6788-5p, hsa-miR-6744-3p, hsa-miR-4755-3p, hsa-miR-6778-3p,
hsa-miR-3614-5p, hsa-miR-6747-3p, hsa-miR-548s, hsa-miR-629-3p, hsa-miR-3663-5p, hsa-miR-6832-3p, hsa-miR-520a-3p, hsa-miR-373-5p, hsa-miR-3129-3p, hsa-miR-6810-3p, hsa-miR-4435, hsa-miR-4637, hsa-miR-513c-5p, hsa-miR-372-5p, hsa-miR-6848-3p, hsa-miR-627-3p, hsa-miR-30c-2-3p, hsa-miR-373-3p, hsa-miR-4768-3p, hsa-miR-3122, hsa-miR-21-5p, hsa-miR-19b-3p, hsa-miR-130b-3p, hsa-miR-6799-5p, hsa-miR-4701-5p,
hsa-miR-17-5p, hsa-miR-302e, hsa-miR-6878-3p, hsa-miR-3913-5p, hsa-miR-6785-5p, hsa-miR-5583-5p, hsa-miR-764, hsa-miR-4312, hsa-miR-5583-3p, hsa-miR-7977, hsa-miR-186-3p, hsa-miR-4284, hsa-miR-520h, hsa-miR-519d-3p, hsa-miR-5589-5p, hsa-miR-515-5p, hsa-miR-526b-3p, hsa-miR-183-5p, hsa-miR-887-5p, hsa-miR-125a-3p, hsa-miR-93-5p, hsa-miR-302a-3p, hsa-miR-512-3p, hsa-miR-6512-3p, hsa-miR-450a-1-3p,
hsa-miR-6779-5p, hsa-miR-30b-3p, hsa-miR-3187-3p, hsa-miR-3934-5p, hsa-miR-20b-5p, hsa-miR-4786-5p, hsa-miR-371a-5p, hsa-miR-1273h-5p, hsa-miR-149-3p, hsa-miR-6506-5p, hsa-miR-338-3p, hsa-miR-766-3p, hsa-miR-6843-3p, hsa-miR-4642, hsa-miR-6849-3p, hsa-miR-6500-3p, hsa-miR-6790-3p, hsa-miR-3689c, hsa-miR-372-3p, hsa-miR-3689b-3p, hsa-miR-3689a-3p, hsa-miR-302b-3p, hsa-miR-520d-3p, hsa-miR-212-5p, hsa-miR-520b-3p,
hsa-miR-6131, hsa-miR-20a-5p, hsa-miR-4757-5p, hsa-miR-616-5p, hsa-miR-4517, hsa-miR-520e-3p, hsa-miR-6821-3p, hsa-miR-6752-3p, hsa-miR-302d-3p, hsa-miR-4731-5p, hsa-miR-150-5p, hsa-miR-4310, hsa-miR-30c-1-3p, hsa-miR-514b-5p
